Gene set: increased heart ventricle size
Species: Mus musculus (genes given as human orthologs)
Database: Harmonizome dataset MPO Gene-Phenotype Associations
Description: increased average size of the heart ventricles compared to the average for a particular population (Mammalian Phenotype Ontology, MP_0008772)
Link: http://www.informatics.jax.org/searches/Phat.cgi?id=MP:0008772
Set type: phenotype
Association: gene-phenotype associations from phenotyping studies of knockout mice
Measurement: association by various assays depending on phenotype

Genes (142):
- ABCA1 (ATP binding cassette subfamily A member 1)
- ABL1 (ABL proto-oncogene 1, non-receptor tyrosine kinase)
- ACKR3 (atypical chemokine receptor 3)
- ADAM17 (ADAM metallopeptidase domain 17)
- ADAM19 (ADAM metallopeptidase domain 19)
- ADAMTS6 (ADAM metallopeptidase with thrombospondin type 1 motif 6)
- ADORA2A (adenosine A2a receptor)
- ADRA2B (adrenoceptor alpha 2B)
- AP2B1 (adaptor related protein complex 2 subunit beta 1)
- ATP2A2 (ATPase sarcoplasmic/endoplasmic reticulum Ca2+ transporting 2)
- BAZ1B (bromodomain adjacent to zinc finger domain 1B)
- BMP4 (bone morphogenetic protein 4)
- CACNA1C (calcium voltage-gated channel subunit alpha1 C)
- CASQ2 (calsequestrin 2)
- CAV1 (caveolin 1)
- CAV3 (caveolin 3)
- CERT1 (ceramide transporter 1)
- CHGA (chromogranin A)
- CHRD (chordin)
- CKM (creatine kinase, M-type)
- CKMT2 (creatine kinase, mitochondrial 2)
- CNOT3 (CCR4-NOT transcription complex subunit 3)
- COL1A1 (collagen type I alpha 1 chain)
- COX7A1 (cytochrome c oxidase subunit 7A1)
- CRK (CRK proto-oncogene, adaptor protein)
- CSRP3 (cysteine and glycine rich protein 3)
- CTNNA3 (catenin alpha 3)
- DES (desmin)
- DNAH11 (dynein axonemal heavy chain 11)
- DNAH5 (dynein axonemal heavy chain 5)
- EDN1 (endothelin 1)
- EGFR (epidermal growth factor receptor)
- EPO (erythropoietin)
- FBLN5 (fibulin 5)
- FBN1 (fibrillin 1)
- FGF9 (fibroblast growth factor 9)
- FGFR1 (fibroblast growth factor receptor 1)
- FKBP1A (FKBP prolyl isomerase 1A)
- FKBP1B (FKBP prolyl isomerase 1B)
- FOXJ1 (forkhead box J1)
- GAA (alpha glucosidase)
- GAB1 (GRB2 associated binding protein 1)
- GATA5 (GATA binding protein 5)
- GLA (galactosidase alpha)
- GUCY1A1 (guanylate cyclase 1 soluble subunit alpha 1)
- HBEGF (heparin binding EGF like growth factor)
- HDAC9 (histone deacetylase 9)
- HEXIM1 (HEXIM P-TEFb complex subunit 1)
- HEY2 (hes related family bHLH transcription factor with YRPW motif 2)
- HIF3A (hypoxia inducible factor 3 subunit alpha)
- HMGA1 (high mobility group AT-hook 1)
- HMOX1 (heme oxygenase 1)
- HOXA1 (homeobox A1)
- HRAS (HRas proto-oncogene, GTPase)
- HSPB8 (heat shock protein family B (small) member 8)
- IDUA (alpha-L-iduronidase)
- IER3 (immediate early response 3)
- IFT172 (intraflagellar transport 172)
- IGF2R (insulin like growth factor 2 receptor)
- INS (insulin)
- IRX4 (iroquois homeobox 4)
- ITGB3 (integrin subunit beta 3)
- KLF15 (KLF transcription factor 15)
- KLF3 (KLF transcription factor 3)
- LAMA4 (laminin subunit alpha 4)
- LDB3 (LIM domain binding 3)
- LEP (leptin)
- LEPR (leptin receptor)
- LMNA (lamin A/C)
- LOX (lysyl oxidase)
- LRP2 (LDL receptor related protein 2)
- MAPK7 (mitogen-activated protein kinase 7)
- MB (myoglobin)
- MEF2A (myocyte enhancer factor 2A)
- MOSPD3 (motile sperm domain containing 3)
- MUS81 (MUS81 structure-specific endonuclease subunit)
- MYBPC3 (myosin binding protein C3)
- MYH6 (myosin heavy chain 6)
- MYL2 (myosin light chain 2)
- MYLK3 (myosin light chain kinase 3)
- MYOZ2 (myozenin 2)
- NCOR1 (nuclear receptor corepressor 1)
- NDST1 (N-deacetylase and N-sulfotransferase 1)
- NDUFS6 (NADH:ubiquinone oxidoreductase subunit S6)
- NEDD4L (NEDD4 like E3 ubiquitin protein ligase)
- NGF (nerve growth factor)
- NOS1 (nitric oxide synthase 1)
- NOS3 (nitric oxide synthase 3)
- NPPA (natriuretic peptide A)
- NPR1 (natriuretic peptide receptor 1)
- NTF3 (neurotrophin 3)
- NTRK3 (neurotrophic receptor tyrosine kinase 3)
- OPA3 (outer mitochondrial membrane lipid metabolism regulator OPA3)
- PAX3 (paired box 3)
- PDC (phosducin)
- PDGFA (platelet derived growth factor subunit A)
- PDGFB (platelet derived growth factor subunit B)
- PDGFRB (platelet derived growth factor receptor beta)
- PDLIM3 (PDZ and LIM domain 3)
- PDLIM5 (PDZ and LIM domain 5)
- PFKM (phosphofructokinase, muscle)
- PHC1 (polyhomeotic homolog 1)
- PIKFYVE (phosphoinositide kinase, FYVE-type zinc finger containing)
- PKD1 (polycystin 1, transient receptor potential channel interacting)
- PLA2G4A (phospholipase A2 group IVA)
- PLAT (plasminogen activator, tissue type)
- PLAU (plasminogen activator, urokinase)
- PLCE1 (phospholipase C epsilon 1)
- PNPLA2 (patatin like domain 2, triacylglycerol lipase)
- PPP1R13L (protein phosphatase 1 regulatory subunit 13 like)
- PTPN11 (protein tyrosine phosphatase non-receptor type 11)
- RAF1 (Raf-1 proto-oncogene, serine/threonine kinase)
- RNLS (renalase, FAD dependent amine oxidase)
- ROBO1 (roundabout guidance receptor 1)
- RXRA (retinoid X receptor alpha)
- RYR2 (ryanodine receptor 2)
- SEMA3A (semaphorin 3A)
- SEMA3D (semaphorin 3D)
- SIRT1 (sirtuin 1)
- SLC6A4 (solute carrier family 6 member 4)
- SLC8A1 (solute carrier family 8 member A1)
- SLCO2A1 (solute carrier organic anion transporter family member 2A1)
- SLIT3 (slit guidance ligand 3)
- SMTN (smoothelin)
- SOD2 (superoxide dismutase 2)
- SOS1 (SOS Ras/Rac guanine nucleotide exchange factor 1)
- SSR1 (signal sequence receptor subunit 1)
- TAL1 (TAL bHLH transcription factor 1, erythroid differentiation factor)
- TBX2 (T-box transcription factor 2)
- TERC (telomerase RNA component)
- TGFB2 (transforming growth factor beta 2)
- THBS4 (thrombospondin 4)
- TIMP4 (TIMP metallopeptidase inhibitor 4)
- TRIM63 (tripartite motif containing 63)
- TRPM2 (transient receptor potential cation channel subfamily M member 2)
- TTN (titin)
- VAV2 (vav guanine nucleotide exchange factor 2)
- VAV3 (vav guanine nucleotide exchange factor 3)
- VDR (vitamin D receptor)
- VEGFB (vascular endothelial growth factor B)
- VIP (vasoactive intestinal peptide)
- ZMPSTE24 (zinc metallopeptidase STE24)
